# Nutrition Disorders

Organism: Homo sapiens
Source: DisGeNET, all sources
Class: Disease or Syndrome

Score 0.1 to 0.3 (1):
- TFRC (transferrin receptor)

Score below 0.1, mostly text-mined (11):
BLVRB ACE GHR MECP2 MSMB PSPN PSPH REG1A STXBP3 RIDA BPIFA2

UMLS: C3714509
